Transcription factor: NHLH2 (nescient helix-loop-helix 2)
Species: Homo sapiens
Database: ChEA3 tissue library, cervix
Content: genes co-expressed with the factor in samples of this tissue

Co-expressed genes (300):
RP11-630I5.1, BMP3, RP11-432F4.2, SINHCAFP2, SETP8, RP11-293D9.2, CIR1P1, RPL7P45, UBTFL8, ADAM30, AC111155.1, RP11-40H20.5, NPM1P52, UCP1, RP11-640M9.4, SRSF10P1, RP4-792G4.3, RP1-95L4.3, SNRPEP6, RPS3AP54, RPL23AP70, RP11-876N24.1, RP11-461G12.2, CICP19, NPM1P5,
RPS26P28, AC006994.3, SOWAHA, RPL7P8, PDC, MTATP8P2, RP11-214N15.5, CTA-215D11.4, RP11-667K14.8, NIFKP6, EEF1DP1, RP11-15E18.5, FDCSP, AC007229.3, YWHAZP4, MTCO1P53, RP11-488L18.1, RP4-785G19.2, TMPRSS12, RP11-529H22.1, SAMM50P1, HMGB1P20, RNF183, RP3-347M6.1, ANKRD34B,
RP11-473O4.1, CTD-2666L21.2, RPL21P43, SETP10, MRPL49P1, AC006994.1, RP11-889L3.1, MMP8, RP11-75L1.2, KRR1P1, RPL23AP65, EIF2S2P3, RP11-819M15.2, RPS19P3, RPS4XP7, GOLGA6L7, RP11-10G12.1, ZNF582, MYRIP, GRM1, IRGM, RP11-248E9.7, ADAMTSL2, RPL23P10, RP11-681N23.1,
CTD-2349P21.1, AC243756.1, RPL35AP33, RP11-713H12.2, RP11-133K1.1, LILRA4, NPM1P14, RP11-851M3.1, HLA-DPA2, ZNF663P, NRG3, ZPLD1, RPS11P5, RPS3AP22, RP11-400K9.1, TEX14, UBBP1, RP11-317B17.3, UNC45B, RPS4XP20, IGHVII-44-3, FOLH1, NBPF25P, GCKR, RPL21P28,
DDX43, CTB-50E14.5, HMGB1P13, SLIT1, RP11-436J20.1, PIN4P1, EGFEM1P, RPL12P21, CTB-134H23.2, COL6A4P1, GAL3ST1, CRHR2, FAM133CP, TMEM74B, RP4-591B8.2, RP11-310N16.1, LIX1, MTATP6P2, RPS4XP22, STK33P1, TG, PUS10, BTF3P5, RPL5P14, IGFL2,
RP11-1085N6.1, RP11-130L8.3, TPMTP1, PGF, RP11-435I10.4, RP11-561B11.2, FUT9, MT1G, C16orf89, MT1B, RP11-163G10.2, KLRG1, AOX2P, HNRNPA1P32, RP11-941H19.1, DKK2, RP11-57C19.2, RETN, MTND2P12, ZNF433, RP11-1012A1.4, SDAD1P1, MT1A, CSRP3, FCRL1,
RADIL, RP4-775C13.1, PAEP, RP11-119F7.3, SIGLEC5, CIMAP1C, AC105339.1, RP1-76C18.1, RP11-428J1.2, ZFP91-CNTF, TSGA10, GUCY1B1, RP11-196G11.1, KLF2P4, TNFRSF13B, AC012065.5, AC013429.5, ZBTB18, CYP4F62P, AKNAD1, MT1H, AC004980.9, PBOV1, EIF2S2P5, DNAAF6,
RPL7P56, RPL19P13, RPL7P51, RPL10AP6, GPATCH11, RPL21P33, FMO4, PLA1A, AC009245.3, EDA, PHF11, AC104634.3, MTND4P35, ADAP1, SRRM5, LRRC28, ZNF165, RP11-608O8.2, CLEC17A, PIH1D2, CHIT1, RPL23AP43, MTCO3P5, UPK1B, RP3-468K18.5,
RBM22P2, LRRFIP1P1, TEC, NAP1L4P1, PRR23C, S1PR3, KCNJ5, RP11-383G10.3, ZFP82, PAOX, SLC22A9, OR7E37P, CTD-2542C24.2, GALNT17, PWWP2A, METTL25, GRIN2B, EIF1AXP1, DCSTAMP, AC005534.6, FBXW7, GTF2IRD1P1, GPR75, MT1M, RPL17P33,
RP5-1118D24.2, RGCC, CCDC81, RPL32P29, SLC47A2, RP11-6J24.3, RP11-347H15.5, RP11-57G10.1, RPS3AP44, NPM1P22, RPS18P9, RP13-585F24.1, AL645728.1, ARHGAP20, KLHL6, FAM169BP, RIT1, EEF1A1P9, P2RX7, RP11-64C12.3, SLC25A53, RP11-259P15.1, LDHAL6A, TAOK3, ZNF585B,
ENAM, RGS17P1, TMEM51, IZUMO1, RP11-402K9.1, ZFAND2A, CFAP206, BRSK1, ZNF93, TUT7, SWSAP1, ZNF681, RP11-144L1.8, MDS2, APOC1, CATSPERG, ELOC, RP11-705C15.2, ZNF701, CENPW, RPS4XP6, MROH7, RP11-51F16.8, ING3, GLB1L,
JMJD1C, RP11-1348G14.1, RP11-190C22.1, RP11-543P15.1, NLRP8, RP4-612B15.2, CCDC162P, GLRA3, MT1F, HPSE, RASGEF1B, ZNF563, CLIC2, LRIF1, FAM106A, RP11-762H8.2, RP11-14C10.2, NLRP12, RP11-422P24.9, RAB6D, SNAPC1, ZBTB43, TRIM36, FLG2, MRPS36P1
